Organism: Homo sapiens
Source: miEAA, GO Annotations indirect mature

microRNAs (83):
- hsa-miR-548an
- hsa-miR-1185-2-3p
- hsa-miR-212-5p
- hsa-miR-3612
- hsa-miR-374a-3p
- hsa-miR-22-5p
- hsa-miR-1827
- hsa-miR-6759-3p
- hsa-miR-6830-3p
- hsa-miR-4257
- hsa-miR-4310
- hsa-miR-4302
- hsa-miR-2116-5p
- hsa-miR-6888-5p
- hsa-miR-377-5p
- hsa-miR-2467-3p
- hsa-miR-1301-3p
- hsa-miR-30b-5p
- hsa-miR-30a-5p
- hsa-miR-6744-3p
- hsa-miR-1-3p
- hsa-miR-580-3p
- hsa-miR-7844-5p
- hsa-miR-4719
- hsa-miR-192-5p
- hsa-miR-1304-5p
- hsa-miR-651-3p
- hsa-miR-195-5p
- hsa-miR-6516-5p
- hsa-miR-507
- hsa-miR-7151-3p
- hsa-miR-4266
- hsa-miR-6739-3p
- hsa-miR-425-5p
- hsa-miR-487a-3p
- hsa-miR-590-3p
- hsa-miR-139-5p
- hsa-miR-4700-3p
- hsa-miR-1296-5p
- hsa-miR-3975
- hsa-miR-6770-5p
- hsa-miR-30c-5p
- hsa-miR-215-5p
- hsa-miR-4307
- hsa-miR-4757-5p
- hsa-miR-3663-3p
- hsa-miR-29a-3p
- hsa-miR-1910-3p
- hsa-miR-548v
- hsa-miR-3670
- hsa-miR-557
- hsa-miR-203a-3p
- hsa-miR-7157-5p
- hsa-miR-3910
- hsa-miR-29b-3p
- hsa-miR-6086
- hsa-miR-1247-3p
- hsa-miR-7856-5p
- hsa-miR-4273
- hsa-miR-4537
- hsa-miR-30d-5p
- hsa-miR-6511a-5p
- hsa-miR-30e-5p
- hsa-miR-154-3p
- hsa-miR-29c-3p
- hsa-miR-6077
- hsa-miR-4312
- hsa-miR-4477b
- hsa-miR-539-3p
- hsa-miR-556-5p
- hsa-let-7a-5p
- hsa-miR-136-3p
- hsa-miR-1253
- hsa-miR-455-3p
- hsa-miR-186-5p
- hsa-miR-7156-5p
- hsa-miR-650
- hsa-miR-4677-5p
- hsa-miR-511-5p
- hsa-miR-1185-1-3p
- hsa-miR-6878-3p
- hsa-miR-6499-3p
- hsa-miR-1252-3p

microRNA set: SCF complex assembly (GO:0010265)
